sulfation
Homo sapiens, Harmonizome dataset GO Biological Process Annotations 2025

The addition of a sulfate group to a molecule. (Gene Ontology, GO_0051923)

Link: http://amigo.geneontology.org/amigo/term/GO:0051923
Set type: biological process
Association: gene-biological process associations from curated gene annotations
Measurement: association by literature curation

Genes (15):
CHST4 CHST5 HS3ST5 SULT1A1 SULT1A2 SULT1A3 SULT1A4 SULT1B1 SULT1C3 SULT1C4 SULT1E1 SULT2A1 SULT2B1 SULT4A1 SULT6B1
